Cercopithecine alphaherpesvirus 2 helicase-primase helicase subunit (gene: UL5)
Homo sapiens, Enrichr library Virus-Host PPI P-HIPSTer 2020

Set type: human proteins that interact, or are predicted to interact, with a virus or viral protein
Resource: http://phipster.org/

Genes (39):
- SFN (stratifin)
- STAT1 (signal transducer and activator of transcription 1)
- VCP (valosin containing protein)
- EZR (ezrin)
- CBX5 (chromobox 5)
- UBC (ubiquitin C)
- RAD23B (RAD23 nucleotide excision repair protein B)
- SH2D6 (SH2 domain containing 6)
- UBD (ubiquitin like modifier D)
- TP53 (tumor protein p53)
- CFTR (CF transmembrane conductance regulator)
- MSH2 (mutS homolog 2)
- PFAS (phosphoribosylformylglycinamidine synthase)
- SRC (SRC proto-oncogene, non-receptor tyrosine kinase)
- EP300 (EP300 lysine acetyltransferase)
- TERF2 (telomeric repeat binding factor 2)
- BAG3 (BAG cochaperone 3)
- ABCB4 (ATP binding cassette subfamily B member 4)
- ESR1 (estrogen receptor 1)
- YWHAB (tyrosine 3-monooxygenase/tryptophan 5-monooxygenase activation protein beta)
- GRAPL (GRB2 related adaptor protein like)
- GRB2 (growth factor receptor bound protein 2)
- YWHAQ (tyrosine 3-monooxygenase/tryptophan 5-monooxygenase activation protein theta)
- AP2A1 (adaptor related protein complex 2 subunit alpha 1)
- STAT3 (signal transducer and activator of transcription 3)
- ATM (ATM serine/threonine kinase)
- TERF1 (telomeric repeat binding factor 1)
- TAP2 (transporter 2, ATP binding cassette subfamily B member)
- FN1 (fibronectin 1)
- BRCA1 (BRCA1 DNA repair associated)
- YWHAG (tyrosine 3-monooxygenase/tryptophan 5-monooxygenase activation protein gamma)
- ABCB11 (ATP binding cassette subfamily B member 11)
- ARRB2 (arrestin beta 2)
- YWHAZ (tyrosine 3-monooxygenase/tryptophan 5-monooxygenase activation protein zeta)
- YWHAH (tyrosine 3-monooxygenase/tryptophan 5-monooxygenase activation protein eta)
- ABCB1 (ATP binding cassette subfamily B member 1)
- ABCC8 (ATP binding cassette subfamily C member 8)
- TAP1 (transporter 1, ATP binding cassette subfamily B member)
- YWHAE (tyrosine 3-monooxygenase/tryptophan 5-monooxygenase activation protein epsilon)
